Organism: Homo sapiens
Source: Harmonizome dataset Reactome Pathways
Set type: pathway
Association: protein-pathway associations from curated pathways
Measurement: association by literature curation

Genes (106):
- RPL37A (ribosomal protein L37a)
- RPS13 (ribosomal protein S13)
- EIF4A3 (eukaryotic translation initiation factor 4A3)
- RPL17 (ribosomal protein L17)
- RPLP2 (ribosomal protein lateral stalk subunit P2)
- RPS3 (ribosomal protein S3)
- RPL29 (ribosomal protein L29)
- RPL13 (ribosomal protein L13)
- RPL13A (ribosomal protein L13a)
- RPS9 (ribosomal protein S9)
- SMG7 (SMG7 nonsense mediated mRNA decay factor)
- UPF2 (UPF2 regulator of nonsense mediated mRNA decay)
- RPS10 (ribosomal protein S10)
- RPL9 (ribosomal protein L9)
- RBM8A (RNA binding motif protein 8A)
- RPLP1 (ribosomal protein lateral stalk subunit P1)
- RPL22 (ribosomal protein L22)
- PPP2R1A (protein phosphatase 2 scaffold subunit Aalpha)
- SMG5 (SMG5 nonsense mediated mRNA decay factor)
- SMG8 (SMG8 nonsense mediated mRNA decay factor)
- RPS17 (ribosomal protein S17)
- UPF3A (UPF3A regulator of nonsense mediated mRNA decay)
- RPL19 (ribosomal protein L19)
- RPL38 (ribosomal protein L38)
- RPL18 (ribosomal protein L18)
- RPL21 (ribosomal protein L21)
- RPL26L1 (ribosomal protein L26 like 1)
- RPS7 (ribosomal protein S7)
- RPL14 (ribosomal protein L14)
- RPL41 (ribosomal protein L41)
- RPS18 (ribosomal protein S18)
- RPL37 (ribosomal protein L37)
- RPL32 (ribosomal protein L32)
- NCBP1 (nuclear cap binding protein subunit 1)
- RPL18A (ribosomal protein L18a)
- RPS23 (ribosomal protein S23)
- SMG1 (SMG1 nonsense mediated mRNA decay associated PI3K related kinase)
- RPL35 (ribosomal protein L35)
- RPL10A (ribosomal protein L10a)
- RPL23A (ribosomal protein L23a)
- RPL39 (ribosomal protein L39)
- RPL5 (ribosomal protein L5)
- RPL28 (ribosomal protein L28)
- RPS28 (ribosomal protein S28)
- RPS3A (ribosomal protein S3A)
- RNPS1 (RNA binding protein with serine rich domain 1)
- RPLP0 (ribosomal protein lateral stalk subunit P0)
- RPS15 (ribosomal protein S15)
- PPP2CA (protein phosphatase 2 catalytic subunit alpha)
- RPS16 (ribosomal protein S16)
- RPL31 (ribosomal protein L31)
- RPL3 (ribosomal protein L3)
- RPS29 (ribosomal protein S29)
- RPL27A (ribosomal protein L27a)
- RPS26 (ribosomal protein S26)
- GSPT2 (G1 to S phase transition 2)
- RPS4X (ribosomal protein S4 X-linked)
- RPL15 (ribosomal protein L15)
- RPS27A (ribosomal protein S27a)
- RPS21 (ribosomal protein S21)
- RPL27 (ribosomal protein L27)
- RPSA (ribosomal protein SA)
- UBA52 (ubiquitin A-52 residue ribosomal protein fusion product 1)
- UPF3B (UPF3B regulator of nonsense mediated mRNA decay)
- RPL23 (ribosomal protein L23)
- RPS24 (ribosomal protein S24)
- RPS14 (ribosomal protein S14)
- SMG9 (SMG9 nonsense mediated mRNA decay factor)
- RPL35A (ribosomal protein L35a)
- RPS27 (ribosomal protein S27)
- FAU (FAU ubiquitin like and ribosomal protein S30 fusion)
- RPL26 (ribosomal protein L26)
- RPS8 (ribosomal protein S8)
- RPL36A (ribosomal protein L36a)
- SMG6 (SMG6 nonsense mediated mRNA decay factor)
- RPL7 (ribosomal protein L7)
- RPL11 (ribosomal protein L11)
- RPL24 (ribosomal protein L24)
- CASC3 (CASC3 exon junction complex subunit)
- EIF4G1 (eukaryotic translation initiation factor 4 gamma 1)
- RPS5 (ribosomal protein S5)
- PABPC1 (poly(A) binding protein cytoplasmic 1)
- ETF1 (eukaryotic translation termination factor 1)
- UPF1 (UPF1 RNA helicase and ATPase)
- RPS12 (ribosomal protein S12)
- RPL36 (ribosomal protein L36)
- RPL6 (ribosomal protein L6)
- RPS4Y1 (ribosomal protein S4 Y-linked 1)
- RPS11 (ribosomal protein S11)
- RPL30 (ribosomal protein L30)
- RPL4 (ribosomal protein L4)
- RPS20 (ribosomal protein S20)
- MAGOH (mago homolog, exon junction complex subunit)
- RPS6 (ribosomal protein S6)
- RPL8 (ribosomal protein L8)
- RPL3L (ribosomal protein L3 like)
- RPS15A (ribosomal protein S15a)
- RPL12 (ribosomal protein L12)
- RPL7A (ribosomal protein L7a)
- RPS25 (ribosomal protein S25)
- NCBP2 (nuclear cap binding protein subunit 2)
- RPS2 (ribosomal protein S2)
- RPS19 (ribosomal protein S19)
- RPL34 (ribosomal protein L34)
- RPL10 (ribosomal protein L10)
- PPP2R2A (protein phosphatase 2 regulatory subunit Balpha)

Set: Nonsense Mediated Decay (NMD) enhanced by the Exon Junction Complex (EJC)
Link: http://www.reactome.org/PathwayBrowser/#/R-HSA-975957
